endoplasmic reticulum chaperone complex
Candida albicans SC5314, Gene Ontology annotations

A protein complex that is located in the endoplasmic reticulum and is composed of chaperone proteins, including BiP, GRP94; CaBP1, protein disulfide isomerase (PDI), ERdj3, cyclophilin B, ERp72, GRP170, UDP-glucosyltransferase, and SDF2-L1.

Identifier: GO:0034663
Synonyms: ER chaperone complex
Parent terms: is a endoplasmic reticulum protein-containing complex
Aspect: cellular component
Evidence codes: IBA biological aspect of ancestor

Genes annotated directly (1):
- KAR2 (Hsp70 family ATPase): part of, IBA
